ZNF568 (zinc finger protein 568)
Homo sapiens, ChEA3, ARCHS4 co-expression library

Content: the 300 genes whose expression follows the factor's most closely across public RNA-seq samples

Co-expressed genes (300):
FAM221A, TCF23, ZNF793, ZBTB8B, AP4S1, CA5A, U2AF2, NPFFR1, CCDC122, ZNF713, OLA1P3, KIR3DX1, OR7D2, PKD1L2, HCAR1, ZNF665, ZNF774, TRIM73, ATXN7L3, PCDHA4, HTN1, GALR1, ZNF891, MORN3, WTIP,
HDGF, SPATA6L, GANAB, MCF2L2, ZNF556, TSLIG3C, ASPA, UPF1, PPP5D1P, MOGS, ZNF506, NACC1, ZNF829, MPV17L, CFAP69, KCNV1, ZNF382, GTF2IP7, PRPF19, APH1A, NOP9, LHFPL5, SZRD1, TMEM266, FAM228B,
TRAF7, ISY1-RAB43, FOXL2NB, BAG6, GTF2IRD2, TLCD2, KIF6, MRPS17P1, ABCA9, RAB35, HNRNPL, BCAS4, ZNF716, ADGRD2, NUGGC, MOGAT3, TMEM105, EIF4G1, ZNF674, F2RL3, ATP1A4, CATSPERG, ACBD7, PRRC2A, IZUMO2,
NXNL2, NELFB, SLC26A8, LRRC59, LRRC57, INPPL1, BLTP2, ZBTB8A, PCDHB1, AKT1, ZNF99, LRRC74B, PBX2, RILPL1, PRKCSH, STPG1, TMEM212, FAM227A, PGBD4, NFE2L1, ZNF554, SMG5, CHMP4B, XPNPEP3, RGPD5,
CYB5R5, ASB3, TRIM28, TAOK2, CCDC30, ZNF37BP, HYKK, MINK1, ZNF8, ACOT11, PDZD7, ZNF626, ARF3, NMNAT1, HNRNPUL1, RPS6KA5, INO80C, EYS, KDM5C, PSPN, GNB1, RAD23B, ZNF471, ZDHHC15, PCBD2,
RNFT2, EFCAB12, C5AR2, INTU, CEACAM22P, PXMP4, TCAF2, CABP4, LINC02210, EEF2, PLA2G4C, CYP27C1, ZNF383, PCDHGA8, KCTD19, PDE4C, HINFP, TMC2, CENPB, ZNF850, PPP6R1, PTGR2, MRLN, USP5, RAB1B,
HIRA, GABPB2, PPP1R9B, GCN1, SHISA9, DAZAP1, FLII, PAAF1, TRAPPC2, TMEM213, NMTRS-TGA3-1, IGHD1-1, IGHD1-14, IGHD1-20, IGHD1-26, IGHD1-7, IGHD1OR15-1A, IGHD1OR15-1B, IGHD2-21, IGHD4-11, IGHD4-17, IGHD4-23, IGHD4-4, IGHD4OR15-4A, IGHD4OR15-4B,
IGHD5-12, IGHD5-18, IGHD5-24, IGHD5-5, IGHD5OR15-5A, IGHD5OR15-5B, IGHD6-13, IGHD6-19, IGHD6-25, IGHD6-6, IGHD7-27, IGHVIII-22-2, TRBD1, TRDD1, TRDD2, TRDD3, MGAT4B, GSTO2, TRIM60P10Y, ELOCP4, TOGARAM2, ZNF785, PLEKHD1, SLFN12L, TPH2,
CLUH, ZDHHC5, IGHD3OR15-3A, IGHD3OR15-3B, CA5B, TSPY21P, SLC35E3, TRIM72, ELOCP13, FAM120A, KRTAP5-14P, YKT6, WDR1, PCDHA9, SDF4, EFCAB6, P4HB, MTND3P3, FBXO48, TKT, CAPNS1, USHBP1, YWHAEP2, SH3BP5L, HELB,
POLN, TSPY16P, NUCB1, PTPA, POU5F2, ZNF26, ORC4, HERC2P5, CCDC169, SLC14A2, CYSLTR1, HERC2P8, AMD1P4, YBX1, UBTF, ZNF969P, TIGD1, WHAMMP3, ZNF598, CFAP92, INTS1, IGHD2OR15-2A, IGHD2OR15-2B, DRC8, TCEANC2,
ELOCP9, STMND1, SEC61A1, HDLBP, MAS1, ERF, CCNB3P1, ZNF431, PCDHGA6, ZNF385C, HNRNPUL2-BSCL2, ZNF70, HNRNPA1P54, GNB2, PTGES3L, P2RX5-TAX1BP3, VARS1, LASP1, RHBG, TMEM192, GEMIN6, NCMAP, AGO3, ACIN1, CCDC90B,
FAM168B, CLN5, MTFMT, ZNF835, CDY8P, PDCD6IPP2, WDPCP, AKR1B15, ZNF490, HNRNPAB, OPRD1, SNRNP70, CFAP221, CATSPERB, FBXO15, SMARCD2, SLC25A16, FER1L5, SEPTIN9, HNRNPUL2, STRC, RAB5C, MYH9, TMEM259, DMC1
